DNDI1417467
Homo sapiens, DGIdb

Targets (42):
- ROCK1 (Rho associated coiled-coil containing protein kinase 1): DTC
- RPS6KA3 (ribosomal protein S6 kinase A3): DTC
- CDK5 (cyclin dependent kinase 5): DTC
- MAP4K2 (mitogen-activated protein kinase kinase kinase kinase 2): DTC
- PTK2 (protein tyrosine kinase 2): DTC
- JAK2 (Janus kinase 2): DTC
- CLK2 (CDC like kinase 2): DTC
- ALK (ALK receptor tyrosine kinase): DTC
- TAOK1 (TAO kinase 1): DTC
- DYRK1A (dual specificity tyrosine phosphorylation regulated kinase 1A): DTC
- TYRO3 (TYRO3 protein tyrosine kinase): DTC
- MAPK14 (mitogen-activated protein kinase 14): DTC
- CSNK1A1 (casein kinase 1 alpha 1): DTC
- FLT3 (fms related receptor tyrosine kinase 3): DTC
- PRKCQ (protein kinase C theta): DTC
- FLT1 (fms related receptor tyrosine kinase 1): DTC
- DAPK3 (death associated protein kinase 3): DTC
- CLK4 (CDC like kinase 4): DTC
- MAP4K4 (mitogen-activated protein kinase kinase kinase kinase 4): DTC
- MET (MET proto-oncogene, receptor tyrosine kinase): DTC
- LRRK2 (leucine rich repeat kinase 2): DTC
- GRK5 (G protein-coupled receptor kinase 5): DTC
- LIMK1 (LIM domain kinase 1): DTC
- PRKAA1 (protein kinase AMP-activated catalytic subunit alpha 1): DTC
- JAK3 (Janus kinase 3): DTC
- TNK2 (tyrosine kinase non receptor 2): DTC
- MST1R (macrophage stimulating 1 receptor): DTC
- CDK9 (cyclin dependent kinase 9): DTC
- DYRK1B (dual specificity tyrosine phosphorylation regulated kinase 1B): DTC
- MAPK9 (mitogen-activated protein kinase 9): DTC
- NEK2 (NIMA related kinase 2): DTC
- TBK1 (TANK binding kinase 1): DTC
- ACVR1 (activin A receptor type 1): DTC
- PRKX (protein kinase cAMP-dependent X-linked catalytic subunit): DTC
- PDGFRA (platelet derived growth factor receptor alpha): DTC
- LTK (leukocyte receptor tyrosine kinase): DTC
- PAK4 (p21 (RAC1) activated kinase 4): DTC
- BTK (Bruton tyrosine kinase): DTC
- RET (ret proto-oncogene): DTC
- CHEK1 (checkpoint kinase 1): DTC
- PRKD3 (protein kinase D3): DTC
- IKBKE (inhibitor of nuclear factor kappa B kinase subunit epsilon): DTC
